Friedreich ataxia 1
Homo sapiens, Alliance of Genome Resources disease annotations

A Friedreich ataxia that has material basis in homozygous or compound heterozygous mutation in FXN on 9q21.1.

Identifier: DOID:0111218
Synonyms: FA1; FRDA; FRDA1; FXN-related disorder; FXN-RELATED DISORDERS
Parent terms: is a Friedreich ataxia
Evidence codes: IAGP association of genotype and phenotype; IEA electronic annotation

Associated genes (1):
- FXN (frataxin): implicated via orthology, IEA based on fh (Dme) | implicated, IAGP
